L-glutamate biosynthetic process
Candida albicans SC5314, Gene Ontology annotations

The chemical reactions and pathways resulting in the formation of L-glutamate, the L enantiomer anion of 2-aminopentanedioic acid.

Identifier: GO:0097054
Synonyms: L-glutamate anabolism; L-glutamate biosynthesis; L-glutamate formation; L-glutamate synthesis
Parent terms: is a glutamate metabolic process; is a glutamate family amino acid biosynthetic process; is a dicarboxylic acid biosynthetic process
Aspect: biological process
Evidence codes: IBA biological aspect of ancestor; IEA electronic annotation

Genes annotated directly (2):
- GLT1 (glutamate synthase (NADH)): acts upstream of or within, IEA | involved in, IBA
- GDH3 (glutamate dehydrogenase (NADP(+))): involved in, IBA
